# TIOTIDINE

Organism: Homo sapiens
Source: DSigDB
Evidence: PubChem bioassay activity

Targets (2):
- CYP2D6 (cytochrome P450 family 2 subfamily D member 6 (gene/pseudogene)): Potency 1.2589 uM
- CYP3A4 (cytochrome P450 family 3 subfamily A member 4): Potency 15.8489 uM
